microRNA set: motor neuron migration (GO:0097475)
Species: Homo sapiens
Database: miEAA, GO Annotations indirect mature

microRNAs (133):
hsa-miR-520h hsa-miR-362-3p hsa-miR-4524a-5p hsa-miR-3924 hsa-miR-4789-5p hsa-miR-101-3p hsa-miR-373-3p hsa-miR-4719 hsa-miR-126-3p hsa-miR-1293 hsa-miR-107 hsa-miR-200b-3p hsa-miR-15b-5p hsa-miR-7-2-3p hsa-miR-1252-3p hsa-miR-29a-3p hsa-miR-185-5p hsa-miR-338-5p hsa-miR-598-5p hsa-miR-330-3p hsa-miR-101-5p hsa-miR-451b hsa-miR-1-5p hsa-miR-6873-5p hsa-miR-29b-3p
hsa-miR-6793-5p hsa-miR-296-5p hsa-miR-299-3p hsa-miR-329-3p hsa-miR-218-5p hsa-miR-8485 hsa-miR-335-5p hsa-miR-3126-5p hsa-miR-20a-5p hsa-miR-942-3p hsa-miR-15a-5p hsa-miR-7-1-3p hsa-miR-410-3p hsa-miR-423-3p hsa-miR-203a-3p hsa-miR-5682 hsa-miR-363-5p hsa-miR-6766-5p hsa-miR-34b-3p hsa-miR-6871-3p hsa-miR-4524b-5p hsa-miR-199a-3p hsa-miR-3941 hsa-miR-660-3p hsa-miR-320a-3p
hsa-miR-424-5p hsa-miR-6769b-5p hsa-miR-206 hsa-miR-4497 hsa-miR-302d-3p hsa-miR-29c-3p hsa-miR-9-5p hsa-miR-181a-5p hsa-miR-3662 hsa-miR-4483 hsa-miR-5694 hsa-miR-670-5p hsa-miR-4263 hsa-miR-6756-5p hsa-miR-361-5p hsa-miR-5688 hsa-miR-718 hsa-miR-503-5p hsa-miR-5692a hsa-miR-378a-3p hsa-miR-125a-3p hsa-miR-520g-3p hsa-miR-26a-5p hsa-miR-106a-5p hsa-miR-17-5p
hsa-miR-6875-5p hsa-miR-133a-3p hsa-miR-372-3p hsa-miR-148a-3p hsa-miR-186-5p hsa-miR-6838-5p hsa-miR-6745 hsa-miR-16-5p hsa-miR-124-3p hsa-miR-21-5p hsa-miR-93-5p hsa-miR-205-3p hsa-miR-374b-5p hsa-miR-6748-5p hsa-miR-374a-5p hsa-miR-297 hsa-miR-568 hsa-miR-5692c hsa-miR-383-5p hsa-miR-6759-5p hsa-miR-145-5p hsa-miR-374b-3p hsa-miR-134-5p hsa-miR-95-5p hsa-miR-140-5p
hsa-miR-5193 hsa-miR-646 hsa-miR-200c-3p hsa-miR-4735-5p hsa-miR-125a-5p hsa-miR-20b-5p hsa-miR-3646 hsa-miR-16-1-3p hsa-miR-504-5p hsa-miR-497-5p hsa-miR-6769a-5p hsa-miR-199a-5p hsa-miR-429 hsa-miR-567 hsa-miR-195-5p hsa-miR-6870-3p hsa-miR-3163 hsa-miR-338-3p hsa-miR-1-3p hsa-miR-152-3p hsa-miR-205-5p hsa-miR-34a-5p hsa-miR-150-5p hsa-miR-106b-5p hsa-miR-141-5p
hsa-miR-5692b hsa-miR-126-5p hsa-miR-495-3p hsa-miR-1277-5p hsa-miR-147a hsa-miR-369-3p hsa-miR-603 hsa-miR-576-5p
